# increased cochlear nerve compound action potential

Organism: Mus musculus
Source: Mouse Genome Informatics, Mammalian Phenotype annotations of single-gene genotypes

greater combined potentials resulting from activation of the auditory division of the eighth cranial nerve

Genes whose perturbation gives this phenotype (3):
- Emx2 (empty spiracles homeobox 2): Emx2<Pdo>/Emx2<+> PMID:20057387
- Slc26a5 (solute carrier family 26, member 5): Slc26a5<tm3Jnz>/Slc26a5<tm3Jnz> PMID:18466744; Slc26a5<tm1Jnz>/Slc26a5<tm1Jnz> PMID:18466744
- Myo7a (myosin VIIA): Myo7a<Hdb>/Myo7a<Hdb> PMID:15389316; Myo7a<Hdb>/Myo7a<+> PMID:15389316

Identifier: MP:0004767
Parent terms: is a abnormal cochlear nerve compound action potential
